# tiaprofenic acid pharmacodynamics pathway

Organism: Rattus norvegicus
Source: Rat Genome Database Pathway Ontology annotations
Evidence codes: ISO sequence orthology

Genes annotated directly: ISO from SMPDB (27):
- Cyp2j4 (cytochrome P450, family 2, subfamily j, polypeptide 4)
- Alox15b (arachidonate 15-lipoxygenase, type B)
- Ptgis (prostaglandin I2 synthase)
- Ephx2 (epoxide hydrolase 2)
- Ltc4s (leukotriene C4 synthase)
- Cyp2e1 (cytochrome P450, family 2, subfamily e, polypeptide 1)
- Ptges (prostaglandin E synthase)
- Tbxas1 (thromboxane A synthase 1)
- Ggt1 (gamma-glutamyltransferase 1)
- Lta4h (leukotriene A4 hydrolase)
- Alox5 (arachidonate 5-lipoxygenase)
- Alox15 (arachidonate 15-lipoxygenase)
- Cyp4f18 (cytochrome P450, family 4, subfamily f, polypeptide 18)
- Alox12b (arachidonate 12-lipoxygenase, 12R type)
- Akr1c3 (aldo-keto reductase family 1, member C3)
- Cyp2b3 (cytochrome P450, family 2, subfamily b, polypeptide 3)
- Ptgs1 (prostaglandin-endoperoxide synthase 1)
- Cyp2c79 (cytochrome P450, family 2, subfamily c, polypeptide 79)
- Cyp4f6 (cytochrome P450, family 4, subfamily f, polypeptide 6)
- Cyp2u1 (cytochrome P450, family 2, subfamily u, polypeptide 1)
- Ptgds (prostaglandin D2 synthase)
- Prxl2b (peroxiredoxin like 2B)
- Pla2g4b (phospholipase A2 group IVB)
- Gpx1 (glutathione peroxidase 1)
- Alox12 (arachidonate 12-lipoxygenase, 12S type)
- Cbr1 (carbonyl reductase 1)
- Ptgs2 (prostaglandin-endoperoxide synthase 2)

Identifier: PW:0002516
Parent terms: is a tiaprofenic acid drug pathway
